iModulon: glycosyltransferase iModulon
Species: Salmonella enterica Typhimurium LT2
Database: iModulonDB, dataset core
Category: Uncharacterized
Method: independent component analysis of an RNA expression compendium
Expression variance explained: 0.20%

Member genes:
- STM0717: putative inner membrane protein
- STM0718: putative cytoplasmic protein [Amino acid transport and metabolism]
- STM0720: putative glycosyl transferase [Function unknown]
- STM0721: putative glycosyl transferase [Cell wall/membrane/envelope biogenesis]
- STM0722: putative ABC transporter permease protein [Carbohydrate transport and metabolism]
- STM0723: putative ABC-type polysaccharide/polyol phosphate transport system, ATPase component [Carbohydrate transport and metabolism]
- STM0724: putative glycosyltransferase, cell wall biogenesis [Function unknown]
- STM0725: putative glycosyltransferase, cell wall biogenesis [Cell wall/membrane/envelope biogenesis]
- STM0726: putative glycosyl transferase [Secondary metabolites biosynthesis, transport, and catabolism]
